Organism: Homo sapiens
Source: Gene Ontology annotations
Aspect: biological process
Evidence codes: IBA biological aspect of ancestor; IDA direct assay; IEA electronic annotation; IMP mutant phenotype; ISS sequence or structural similarity; NAS non-traceable author statement; TAS traceable author statement

Genes annotated directly (33):
- EIF2B5: involved in, IEA
- EIF5: involved in, IDA PMID:22156057; IEA
- ALKBH1 (alkB homolog 1, histone H2A dioxygenase): involved in, IMP PMID:27745969
- CSDE1 (cold shock domain containing E1): involved in, ISS
- EIF3B: involved in, IDA PMID:8995410
- EIF2AK4: involved in, ISS
- EIF2S3: involved in, NAS PMID:18639529
- EIF4B: involved in, TAS PMID:2390971
- HSPB1 (heat shock protein family B (small) member 1): involved in, TAS PMID:10859165
- DDX1 (DEAD-box helicase 1): involved in, NAS PMID:7689221
- METAP2 (methionyl aminopeptidase 2): involved in, IDA PMID:8858118
- EIF4A2: involved in, TAS PMID:8521730
- EIF3E: involved in, NAS PMID:17468741; NAS PMID:9295280; ISS
- EIF5B: involved in, NAS PMID:10200264; IDA PMID:10432305
- EIF2AK1: involved in, IBA; IEA
- EIF1B: involved in, NAS PMID:7904817
- BZW2 (basic leucine zipper and W2 domains 2): involved in, IDA PMID:21745818; IDA PMID:28981728; IDA PMID:29470543; IDA PMID:34260931; 1 more
- EIF4G2: involved in, IDA PMID:11943866; IEA
- NCBP2 (nuclear cap binding protein subunit 2): involved in, IDA PMID:11551508
- EIF3H: involved in, TAS PMID:9341143
- PPP1R15A (protein phosphatase 1 regulatory subunit 15A): involved in, IDA (has input PPP1CA) PMID:11564868
- EIF2S2: involved in, NAS PMID:18639529
- BZW1 (basic leucine zipper and W2 domains 1): involved in, IDA PMID:29470543; IDA PMID:34260931; IEA
- CTIF: involved in, IMP PMID:19648179; IBA
- EIF4H: involved in, TAS PMID:9516461
- EIF1: involved in, TAS PMID:10347211; IDA PMID:22156057
- KLHL25 (kelch like family member 25): involved in, IDA PMID:22578813
- EIF4G3: involved in, TAS PMID:9418880; IEA
- EIF4G1: involved in, IMP PMID:19648179; NAS PMID:8961935; NAS PMID:9372926; IEA
- EIF2S1: involved in, NAS PMID:18639529
- EIF2B2: involved in, TAS PMID:15060152
- NCBP1 (nuclear cap binding protein subunit 1): involved in, IDA PMID:11551508
- EIF3K: involved in, IEA

Genes annotated directly: involved in, IBA (5):
EIF2AK3, IMPACT, PAIP1, MIF4GD, EIF2AK2

Complexes and other annotated entities (1):
- Eukaryotic translation initiation factor 2 complex: involved in, NAS PMID:18639529

Further genes annotated to more specific terms (53):
AGO2 AKT2 ATF4 BOLL C8orf88 CCL5 DAZ1 DAZ2 DAZ3 DAZ4 DAZL DDX3X DHX29 DNAJC3 EIF2B1 EIF2B3 EIF2B4 EIF4E2 EIF4EBP1 EIF4EBP2 EIF4EBP3 EPRS1 FMR1 GAPDH GIGYF1
GIGYF2 HABP4 HHEX KHDRBS1 LARP1 METTL3 MTOR NCK1 NCK2 PAIP2 PAIP2B PKP1 PML PPP1CA PRRC2B RBM4 RPL13A RPS6KB1 RPS6KB2 SCRIB SH3BGRL SYNCRIP TPR UHMK1 YTHDF1
YTHDF2 YTHDF3 ZNF598

GO term: regulation of translational initiation
Any process that modulates the frequency, rate or extent of translational initiation.
Identifier: GO:0006446
Parent terms: is a regulation of translation
Regulates: regulates translational initiation
Child terms with annotated genes: regulation of translational initiation by iron (1); regulation of translational initiation in response to stress (9); negative regulation of translational initiation (28); positive regulation of translational initiation (33); negative regulation of endoplasmic reticulum stress-induced eIF2 alpha phosphorylation (1); regulation of cytoplasmic translational initiation (13); regulation of translational initiation by tRNA modification (1)
